Organism: Sus scrofa
Source: Gene Ontology annotations
Aspect: molecular function
Evidence codes: IEA electronic annotation

Genes annotated directly (2):
- OCRL (OCRL inositol polyphosphate-5-phosphatase): enables, IEA
- INPP5F (inositol polyphosphate-5-phosphatase F): enables, IEA

Further genes annotated to more specific terms (11):
INPP5J FIG4 PTPRQ INPPL1 INPP5B PTPMT1 SYNJ1 INPP5D INPP5E SYNJ2 INPP5K

GO term: phosphatidylinositol phosphate 5-phosphatase activity
Catalysis of the removal of the 5-phosphate group of a phosphatidylinositol phosphate.
Identifier: GO:0034595
Synonyms: phosphoinositide 5-phosphatase activity; polyphosphoinositol lipid 5-phosphatase activity
Parent terms: is a phosphatidylinositol phosphate phosphatase activity
Child terms with annotated genes: phosphatidylinositol-4,5-bisphosphate 5-phosphatase activity (7); phosphatidylinositol-3,4,5-trisphosphate 5-phosphatase activity (9); phosphatidylinositol-3,5-bisphosphate 5-phosphatase activity (1); phosphatidylinositol-5-phosphate phosphatase activity (2)
